Degradation of beta catenin
Rattus norvegicus, NCI-Nature Pathway Interaction Database, Enrichment Map gene sets

Note: members projected from human orthologs

Genes (17):
Apc Axin1 Axin2 Btrc Csnk1a1 Csnk1d Csnk1e Ctnnb1 Cul1 Dvl1 Dvl3 Fzd5 Gsk3a Gsk3b Lrp6 Skp1 Wnt3a
